Organism: Macaca mulatta
Source: Gene Ontology annotations
Aspect: biological process
Evidence codes: IEA electronic annotation

Genes annotated directly (2):
- KIT (KIT proto-oncogene, receptor tyrosine kinase): involved in, IEA
- PIGR (polymeric immunoglobulin receptor): involved in, IEA

Further genes annotated to more specific terms (23):
- CD33 (CD33 molecule)
- FCER1A (Fc epsilon receptor Ia)
- FCER1G (Fc epsilon receptor Ig)
- FCER2 (Fc epsilon receptor II)
- FCGR1A (Fc gamma receptor Ia)
- FCGR2A (Fc gamma receptor IIa)
- FCGR3 (Fc gamma receptor III)
- FER (FER tyrosine kinase)
- FGR (FGR proto-oncogene, Src family tyrosine kinase)
- FYN (FYN proto-oncogene, Src family tyrosine kinase)
- IFNG (interferon gamma)
- LCK (LCK proto-oncogene, Src family tyrosine kinase)
- MAPK10 (mitogen-activated protein kinase 10)
- MAPK8 (mitogen-activated protein kinase 8)
- MAPK9 (mitogen-activated protein kinase 9)
- MYO1G (myosin IG)
- NOS2 (nitric oxide synthase 2)
- NR4A3 (nuclear receptor subfamily 4 group A member 3)
- SRC (SRC proto-oncogene, non-receptor tyrosine kinase)
- VAV1 (vav guanine nucleotide exchange factor 1)
- VAV2 (vav guanine nucleotide exchange factor 2)
- VAV3 (vav guanine nucleotide exchange factor 3)
- YES1 (YES proto-oncogene 1, Src family tyrosine kinase)

GO term: Fc receptor signaling pathway
The series of molecular signals initiated by the binding of the Fc portion of an immunoglobulin to an Fc receptor on the surface of a target cell, and ending with the regulation of a downstream cellular process, e.g. transcription. The Fc portion of an immunoglobulin is its C-terminal constant region.
Identifier: GO:0038093
Synonyms: Fc receptor signalling pathway
Parent terms: is a immune response-regulating cell surface receptor signaling pathway
Child terms with annotated genes: Fc-gamma receptor signaling pathway (17); Fc-epsilon receptor signaling pathway (10)
